# Activin Receptor Activity (GO:0017002)

Organism: Homo sapiens
Source: Enrichr library GO Molecular Function 2026
Set type: genes annotated to a Gene Ontology molecular function
Resource: http://www.geneontology.org/

Genes (9):
BMPR2, ACVR1C, ACVRL1, TGFBR1, ACVR1, ACVR2B, ACVR1B, ACVR2A, TGFBR2
